Organism: Homo sapiens
Source: Harmonizome
Chemical-gene interactions curated from literature

HMOX1, SOD2 (stannous mesoporphyrin)
CYP1A1, CYP2A6, CYP2E1 (dipropyl sulfide)
ANO1, ANO6 (T16AInh-A01)
KCNN1, KCNN2 (bicuculline methiodide)
EHMT2 (BIX 01294)
ALOX5 (ICI 211965)
MAPK1, MAPK3 (YM-254890)
TAC1 (Kallidin; A peptide that has formula C56H85N17O12. (Chemical Entities of Biological Interest Ontology, CHEBI_6102))
PTEN, REN (Antihypertensive Agents; Any drug used in the treatment of acute or chronic vascular hypertension regardless of pharmacological mechanism. (Chemical Entities of Biological Interest Ontology, CHEBI_35674))
SLC10A2 (LDN 57444)
TRPA1 (1-nitronaphthalene; A mononitronaphthalene substituted by a nitro group at position 1. (Chemical Entities of Biological Interest Ontology, CHEBI_34104))
AR, CCL2, ESR1, NR1I2, TNF (2,4,6-trichlorophenyl 4-nitrophenyl ether)
STAT3 (AZD 1480)
AR, CAT, ESR1, GSR, TGM2 (Hexylresorcinol)
ACE, BAX, BCL2, ODC1 (Proanthocyanidins; A flavonoid oligomer obtained by the the condensation of two or more units of hydroxyflavans. (Chemical Entities of Biological Interest Ontology, CHEBI_26267))
CYP2D6, OPRK1 (ICI 199441)
EPHX1, EPHX2 (ethylphenylepoxygeranyl ether)
MAPK1, MAPK3 (amosulalol)
AHR, CYP1A1, DYRK1A, MAOA, MAPT, WNT3A (Harmine; A harmala alkaloid in which the harman skeleton is methoxy-substituted at C-7. (Chemical Entities of Biological Interest Ontology, CHEBI_28121))
CDKN2A, FHIT, HIF1A, NDRG1, PTGS2 (nickel sulfide)
CYP2B6, CYP2C19, CYP2C9, CYP3A4 (benfuracarb; A 1-benzofuran that has formula C20H30N2O5S. (Chemical Entities of Biological Interest Ontology, CHEBI_3014))
IL4 (HX 600)
AR (tris(4-chlorophenyl)methanol)
HSD11B1 (11-dehydrocorticosterone; An 11-oxo steroid that is corticosterone in which the hydroxy substituent at the 11beta position has been oxidised to give the corresponding ketone. (Chemical Entities of Biological Interest Ontology, CHEBI_78600))
GHRL, LEP, PYY, TAS1R2, TAS1R3 (Sweetening Agents)
CYP1A1 (ginkgolide J; A diterpene lactone that has formula C20H24O10. (Chemical Entities of Biological Interest Ontology, CHEBI_5358))
CYP19A1 (isopropyl thioxanthone)
BAX, BCL2, CASP3 (ginkgolide K)
CYP1A1, CYP1A2, NR1I2 (ginkgolide A; A diterpene lactone that has formula C20H24O9. (Chemical Entities of Biological Interest Ontology, CHEBI_5355))
APP, CREB1, CYP1A1 (ginkgolide C; A diterpene lactone that has formula C20H24O11. (Chemical Entities of Biological Interest Ontology, CHEBI_5357))

Collection: CTD Gene-Chemical Interactions
